# TEAD-YAP complex (GO:0140552)

Organism: Homo sapiens
Source: miEAA, GO Annotations indirect mature

microRNAs (108):
hsa-let-7b-5p, hsa-miR-101-5p, hsa-miR-10a-3p, hsa-miR-1207-5p, hsa-miR-1236-3p, hsa-miR-124-3p, hsa-miR-1261, hsa-miR-1286, hsa-miR-1324, hsa-miR-138-2-3p, hsa-miR-138-5p, hsa-miR-141-3p, hsa-miR-1468-3p, hsa-miR-150-5p, hsa-miR-15a-5p, hsa-miR-16-5p, hsa-miR-181a-2-3p, hsa-miR-193b-3p, hsa-miR-195-5p, hsa-miR-199a-3p, hsa-miR-200a-3p, hsa-miR-2116-3p, hsa-miR-215-3p, hsa-miR-219a-1-3p, hsa-miR-26b-5p,
hsa-miR-27a-3p, hsa-miR-3121-3p, hsa-miR-3125, hsa-miR-3140-5p, hsa-miR-3156-3p, hsa-miR-3159, hsa-miR-320a-3p, hsa-miR-335-5p, hsa-miR-346, hsa-miR-375-3p, hsa-miR-377-3p, hsa-miR-3916, hsa-miR-424-3p, hsa-miR-4267, hsa-miR-4272, hsa-miR-4301, hsa-miR-4445-3p, hsa-miR-4464, hsa-miR-4639-5p, hsa-miR-4713-5p, hsa-miR-4722-5p, hsa-miR-4729, hsa-miR-4736, hsa-miR-4748, hsa-miR-4763-3p,
hsa-miR-494-3p, hsa-miR-5004-3p, hsa-miR-503-3p, hsa-miR-506-3p, hsa-miR-509-3p, hsa-miR-5187-3p, hsa-miR-532-3p, hsa-miR-548a-5p, hsa-miR-548ab, hsa-miR-548ad-5p, hsa-miR-548ae-5p, hsa-miR-548aj-5p, hsa-miR-548ak, hsa-miR-548am-5p, hsa-miR-548ap-5p, hsa-miR-548aq-5p, hsa-miR-548ar-5p, hsa-miR-548as-5p, hsa-miR-548at-5p, hsa-miR-548au-5p, hsa-miR-548av-5p, hsa-miR-548ay-5p, hsa-miR-548b-5p, hsa-miR-548bb-5p, hsa-miR-548c-5p,
hsa-miR-548d-5p, hsa-miR-548e-5p, hsa-miR-548f-5p, hsa-miR-548g-5p, hsa-miR-548h-5p, hsa-miR-548i, hsa-miR-548j-5p, hsa-miR-548k, hsa-miR-548l, hsa-miR-548o-5p, hsa-miR-548p, hsa-miR-548w, hsa-miR-548x-5p, hsa-miR-548y, hsa-miR-5580-5p, hsa-miR-559, hsa-miR-561-3p, hsa-miR-580-3p, hsa-miR-6077, hsa-miR-624-3p, hsa-miR-630, hsa-miR-6512-3p, hsa-miR-6515-3p, hsa-miR-6720-5p, hsa-miR-6844,
hsa-miR-6859-5p, hsa-miR-6868-5p, hsa-miR-7150, hsa-miR-8054, hsa-miR-873-5p, hsa-miR-877-5p, hsa-miR-9500, hsa-miR-98-5p
